GO term: regulation of aerobic respiration
Species: Homo sapiens
Database: Gene Ontology annotations
Description: Any process that modulates the frequency, rate or extent of aerobic respiration.
Identifier: GO:1903715
Parent terms: is a regulation of cellular respiration
Regulates: regulates aerobic respiration
Child terms with annotated genes: regulation of oxidative phosphorylation (22); regulation of mitochondrial electron transport, NADH to ubiquinone (6)
Aspect: biological process
Evidence codes: IDA direct assay; IEA electronic annotation; IGI genetic interaction; IMP mutant phenotype; ISS sequence or structural similarity

Genes annotated directly (8):
- CBFA2T3 (CBFA2/RUNX1 partner transcriptional co-repressor 3): involved in, IDA PMID:23840896
- IDE (insulin degrading enzyme): involved in, IGI with APP (occurs in mitochondrion) PMID:23525105
- ARL2 (ARF like GTPase 2): involved in, IMP PMID:30945270
- SHMT2 (serine hydroxymethyltransferase 2): involved in, IMP PMID:29364879; IMP PMID:29452640; IEA
- NOP53 (NOP53 ribosome biogenesis factor): involved in, IMP PMID:24556985
- ACTN3 (actinin alpha 3): involved in, ISS (happens during transition between fast and slow fiber); IEA
- VCP (valosin containing protein): involved in, IMP PMID:23498975
- TRPV4 (transient receptor potential cation channel subfamily V member 4): involved in, IEA

Further genes annotated to more specific terms (21):
- SLC25A33 (solute carrier family 25 member 33)
- MACROH2A1 (macroH2A.1 histone)
- COXFA4L2 (cytochrome c oxidase hypoxia associated subunit FA4L2)
- UQCC2 (ubiquinol-cytochrome c reductase complex assembly factor 2)
- SIRT3 (sirtuin 3)
- ISCU (iron-sulfur cluster assembly enzyme)
- MIR210 (microRNA 210)
- ETFRF1 (electron transfer flavoprotein regulatory factor 1)
- SNCA (synuclein alpha)
- ABCD1 (ATP binding cassette subfamily D member 1)
- MLXIPL (MLX interacting protein like)
- ATP7A (ATPase copper transporting alpha)
- AK4 (adenylate kinase 4)
- TNF (tumor necrosis factor)
- NUPR1 (nuclear protein 1, transcriptional regulator)
- RHOA (ras homolog family member A)
- PPIF (peptidylprolyl isomerase F)
- MLDHR (mitochondrial lactate dehydrogenase regulator)
- TEFM (transcription elongation factor, mitochondrial)
- PARK7 (Parkinsonism associated deglycase)
- PINK1 (PTEN induced kinase 1)
